Transcription factor: HES7 (hes family bHLH transcription factor 7)
Species: Homo sapiens
Database: ChEA3 tissue library, muscle
Content: genes co-expressed with the factor in samples of this tissue

Co-expressed genes (300):
TMEM107, RP11-701H24.9, CTC1, RBMX, CCAR1, RPL21, TMC5, NPM1P14, CSKMT, UBAP2, AHSP, ABCB5, NOP58, HPGDS, AC104389.1, GNL3, CTD-3105H18.16, NEK8, NOP56, PMS2P7, SETP5, TUBA5P, H2BC6, GBP1P1, DKC1,
CTD-2554C21.1, SCUBE2, LNP1, SCAND3, VSIG8, EIF4A2, ZNF628, MAGED4, RANBP1, AC003002.6, RTL1, SFTPA1, AC003002.4, CYB5D2, C19orf44, FCGR2A, WRAP53, ZBED8, CPA5, CCNL1, TRO, RP11-54D18.2, CLDND2, CCDC134, GYPB,
BLTP3A, H2BC7, HOXA10-HOXA9, CDC5L, ZIC4, DBP, C12orf57, H2BC15, UST, U91328.2, RFESD, WBP1, SEPTIN7P9, AD000671.6, RP1-169K13.3, RPS2P45, DLX6, CFAP210, SPAG6, KLHL35, CEP83, LRRC37A9P, PMS2P2, SNHG33, H3C6,
CCDC28A-AS1, RBM14-RBM4, TAF1D, MFSD8, H4C9, HEMGN, EMX2, ATRIP, H2BC18, PROCA1, AC004980.7, C19orf81, METTL14, H4C16, MRPL55, IP6K2, ARHGAP11B, HES1, ZNF75A, P2RY12, H1-12P, CYP2D7, SNHG32, AL358852.1, AC008686.1,
QRICH1, SLU7, H2AC12, DDX39B, PCNX2, C2CD4B, ZSCAN23, SYCP3, KLLN, DNAI7, SUGP1, POU2F3, GCM1, RP5-874C20.8, RABGGTB, AC004386.4, PRPF3, BOLA1, H2BC8, RPL37AP1, TRMT10A, H2BP2, CCNB3, NCF1B, CATIP,
DNAJC17, PAQR5, IWS1, PHB2, ZNF324B, MIA-RAB4B, AGTR2, RPL7P46, RP11-342F17.1, ARHGEF40, TRBV30, RP11-1K3.1, RP11-339F13.2, CDPF1, DNAJB5P1, YPEL5P3, GSTA7P, SETP7, AC083899.1, AC015922.5, SLC2A7, RP11-435I10.5, AC007906.1, LRRC37A3, RBM43P1,
NDUFS7, UGT1A9, ABHD17AP4, HBZP1, SDR42E2, CH17-39B16.2, CHCHD3P3, MTERF2, RP11-644F5.15, RP11-638L3.4, HNRNPA1P12, KRT28, RNF126P1, XXBAC-B33L19.15, HNRNPCL4, RP11-613M5.1, SOWAHA, AC092066.6, ALDOB, LRP2BP, OR7E148P, IFITM5, TMCC1P1, AC006427.2, RP11-400G3.5,
RP11-589N15.1, PRSS57, LONRF2P2, RP11-347H15.2, RP1-261G23.4, RETN, PCMTD1P7, MARK3P3, HMGB3P2, TRGV10, RP11-795H16.2, RP11-342F17.2, EXOC5P1, RP11-382N13.3, POP4, TM4SF4, RP11-511I11.1, MSGN1, CGA, VN2R19P, RPS3AP33, RP5-1132H15.3, GSTA9P, F9, CALR3,
RP11-259P6.3, CTD-2006C1.10, AC010522.1, AP001258.5, SUMO1P4, CTD-2213F21.1, HBZ, CR1L, CXCL17, KCNMB2, HNRNPA1P15, H3C10, USP43, RP11-318A15.7, CTD-2561J22.3, SOX1, PKD2L1, MEP1B, UGT1A10, RP11-290H9.2, DDX11L16, ZNF566, ANKRD34A, CAPSL, ING1,
RP11-727F15.14, H4C5, FRMPD2B, GYPA, CREB3L3, PHOSPHO1, C7orf33, RFPL4AP6, SPATA31F1, XXBAC-BPG248L24.12, TRAF6, AC255093.1, RP11-567M21.3, SDR16C5, RP11-540D14.8, EEF1E1-BLOC1S5, GRK1, RP11-108O10.8, COX7C, ING4, CSH1, HPCA, HNRNPA3P11, CTD-2245F17.3, EPHX3,
SLC16A14, RP11-453E17.4, H2AC17, RP11-305B6.1, SLFN14, PGC, FDXACB1, RPS3P7, CDC42SE1, SCGN, SMG8, TTC33, SEPTIN7P3, METTL15, SMIM21, RP11-475E11.9, C9, WDR38, HAUS6P3, H2AC25, ACTRT3, CTD-3092A11.1, CD80, CTD-2349B8.1, CDKL1,
ADGRE3, ANKRD66, SLC25A48, RP11-54F2.1, RP5-875O13.7, CHST8, RP11-564P9.1, GFAP, ENPP7, FRMD7, CEP170P1, RPL23A, LRRC36, TMUB2, TSGA13, H2BC12L, RP11-578F21.2, CH17-270A2.2, P2RY13, BIN3, RP11-834C11.7, NUDT4B, NUDT4P2, LIN37, H4C15
